Organism: Rattus norvegicus
Source: SMPDB, Enrichment Map gene sets
Note: members projected from human orthologs

Genes (34):
Entpd5 Gucy1b1 Adcy2 Impdh1 Nudt5 Pnp Adsl Prps1l1 Gda Nme6 Atic Pfas Pde10a Pde4d Atad1 Gart Guk1 Hprt1 Ada Txn1 Ampd1 Gucy1a2 Dguok Paics Gmps
Itpa Gmpr Ppat Xdh Nudt2 Rrm2 Aprt Entpd8 Adss2

Pathway: Xanthine Dehydrogenase Deficiency (Xanthinuria)
Identifier: SMP0000220
